microRNA set: EMC7
Species: Homo sapiens
Database: miEAA, NPInter precursor

microRNAs (2):
hsa-mir-222, hsa-mir-30c-1
